# DNA transposition

Organism: Gallus gallus
Source: Gene Ontology annotations
Aspect: biological process
Evidence codes: IEA electronic annotation

A type of transposition in which a transposable element (transposon) is moved to another part of a genome, either by a cut-and-paste mechanism or a replicative mechanism.

Genes annotated directly: involved in, IEA (49):
- A0A3Q2U0F1
- A0A3Q2UIC2
- A0A3Q2UPW6
- A0A3Q3A7P9
- A0A8V0X0A7
- A0A8V0X712
- A0A8V0X900
- A0A8V0X9I4
- A0A8V0XDV3
- A0A8V0XFW7
- A0A8V0XIR6
- A0A8V0XM72
- A0A8V0XRP6
- A0A8V0XSC3
- A0A8V0XSX5
- A0A8V0XT67
- A0A8V0XUB8
- A0A8V0XUQ8
- A0A8V0XVL7
- A0A8V0XW86
- A0A8V0XZV9
- A0A8V0Y419
- A0A8V0Y547
- A0A8V0Y8C3
- A0A8V0YA94
- A0A8V0YAC2
- A0A8V0YBS6
- A0A8V0YC97
- A0A8V0YDQ5
- A0A8V0YET1
- A0A8V0YEU7
- A0A8V0YEY6
- A0A8V0YGL4
- A0A8V0YHQ2
- A0A8V0YIQ4
- A0A8V0YJC3
- A0A8V0YL38
- A0A8V0YLT9
- A0A8V0YLW0
- A0A8V0YNX5
- A0A8V0ZUX4
- A0A8V1AAV0
- A0A8V1AI46
- LOC107052718 (endogenous retrovirus group K member 11 Pol protein)
- LOC112530482 (uncharacterized LOC112530482)
- LOC121107320 (endogenous retrovirus group K member 10 Gag polyprotein-like)
- LOC121109412 (endogenous retrovirus group K member 25 Pol protein-like)
- LOC770705 (envelope glycoprotein gp95-like)
- THAP6 (THAP domain containing 6)

Further genes annotated to more specific terms (1):
PGBD5

Identifier: GO:0006313
Synonyms: Class II transposition; transposition, DNA-mediated
Parent terms: is a DNA recombination; is a transposition
Child terms with annotated genes: non-replicative DNA transposition (1)
